Gene set: NR1H3 human tf ARCHS4 coexpression
Species: Homo sapiens
Database: Enrichr library ARCHS4 TFs Coexp
Set type: genes whose expression correlates most with the named gene across public RNA-seq samples
Resource: http://amp.pharm.mssm.edu/archs4

Genes (299):
ABCD1, ABHD12, ACADVL, ACO1, ACP2, ACP5, ACSL1, ACSS2, ADAMDEC1, ADAP2, ADRA2B, AGPAT2, AIF1, AIFM2, AMPD3, ANPEP, APOC1, APOE, ARHGAP31, ARHGEF10L, ASAH1, ATF3, ATP6V0D2, BCAP31, BCL3,
BRI3, C1QA, C1QB, C1QC, C2, C3AR1, C5AR1, CAMK1, CAPG, CCL2, CCL7, CCL8, CCR1, CCR5, CCRL2, CD14, CD163, CD163L1, CD274, CD300C, CD4, CD40, CD68, CD84, CD86,
CEBPA, CEBPB, CH507-9B2.1, CHIT1, CHMP4B, CLCN7, CLDN23, CLEC5A, CMKLR1, COL23A1, COL8A2, COXFA4L3, CREG1, CSF1R, CST3, CSTB, CTD-2192J16.22, CTSA, CTSB, CTSD, CTSH, CTSL, CTSS, CXCL16, CXCL3,
CYBA, CYBB, CYP27A1, CYP27B1, DCSTAMP, DGAT2, DNASE2, DPP7, DRAM1, DTX2, EMILIN2, ENG, EPOP, FABP4, FAM20C, FBP1, FCER1G, FCGR2B, FCGRT, FERMT3, FLVCR2, FNIP2, FOLR2, FPR3, FTH1,
FTL, FUCA1, FUOM, G0S2, GAA, GLMP, GM2A, GNS, GPD1, GPNMB, GPR137B, GPR68, GPR84, GPX1, GRAMD1A, GRINA, GRN, GSTO1, HCK, HEXA, HEXB, HK3, HLA-DRB1, HLX, HMOX1,
HNMT, HSD3B7, ICAM1, IER3, IFI30, IFNGR2, IGSF6, IL15RA, IL1RN, IL4I1, INSIG1, IRF5, ITGB2, KCNJ5-AS1, KCNK13, KCNN4, KIAA0930, KMO, LACC1, LACTB, LAIR1, LAMP1, LAP3, LAPTM5, LGALS9,
LGMN, LHFPL2, LILRB1, LILRB2, LILRB4, LILRB5, LIPA, LPL, MAFB, MAN2B1, MAPK13, MARCO, MCRIP2, MERTK, METRNL, MFSD1, MGAT1, MGLL, MMP14, MMP19, MMP9, MOB3C, MRAS, MREG, MS4A4A,
MS4A7, MSC, MSR1, MT1G, MT1H, MT1M, NAGLU, NCEH1, NECTIN2, NFKB2, NFKBIE, NINJ1, NIPAL4, NPC2, NPL, NUCB1, OGFR, OLFML2B, OLR1, OSCAR, OSGIN1, P2RX4, P2RY6, PARP12, PDXK,
PFKFB3, PGD, PI4K2A, PIK3AP1, PIK3R5, PILRA, PIM3, PKD2L1, PLA2G7, PLAUR, PLD3, PLEKHM2, PLEKHO1, PLEKHO2, PLTP, PLXND1, PPIF, PRSS36, PSAP, PXDC1, RAB20, RAB7B, RELB, RENBP, RETSAT,
RGCC, RGL1, RILP, RNASE1, SDC2, SDS, SEMA6B, SIGLEC1, SIGLEC9, SIRPA, SLAMF7, SLAMF8, SLAMF9, SLC15A3, SLC16A3, SLC26A11, SLC28A3, SLC2A6, SLC31A2, SLC36A1, SLC37A2, SLC39A8, SLC43A2, SLC49A3, SLC66A2,
SLC7A7, SLCO2B1, SNX8, SOCS3, SOD2, SPHK1, SPI1, SPSB1, SQOR, SRC, STAB1, STX4, TALDO1, TBC1D2, TCIRG1, TDP2, TDRD6, TFEC, TICAM1, TLR2, TM4SF19, TM4SF19-DYNLT2B, TMBIM1, TMEM150B, TMEM51,
TNFAIP2, TNFAIP6, TNFRSF14, TNFRSF1B, TNFSF13, TNIP1, TNS3, TOM1, TPP1, TPRA1, TREM2, TRPM2, TRPV2, TSPAN4, TYMP, TYROBP, UBTD1, UNC93B1, VAC14, VMO1, VSIG4, XXBAC-BPG116M5.17, ZC3H12A, ZMYND15
